IL27-mediated signaling events
Rattus norvegicus, NCI-Nature Pathway Interaction Database, Enrichment Map gene sets

Note: members projected from human orthologs

Genes (24):
- Ebi3 (Epstein-Barr virus induced 3)
- Gata3 (GATA binding protein 3)
- Ifng (interferon gamma)
- Il12a (interleukin 12A)
- Il12b (interleukin 12B)
- Il12rb2 (interleukin 12 receptor subunit beta 2)
- Il17a (interleukin 17A)
- Il18 (interleukin 18)
- Il1b (interleukin 1 beta)
- Il2 (interleukin 2)
- Il27 (interleukin 27)
- Il27ra (interleukin 27 receptor subunit alpha)
- Il6 (interleukin 6)
- Il6st (interleukin 6 cytokine family signal transducer)
- Jak1 (Janus kinase 1)
- Jak2 (Janus kinase 2)
- Stat1 (signal transducer and activator of transcription 1)
- Stat2 (signal transducer and activator of transcription 2)
- Stat3 (signal transducer and activator of transcription 3)
- Stat4 (signal transducer and activator of transcription 4)
- Stat5a (signal transducer and activator of transcription 5A)
- Tbx21 (T-box transcription factor 21)
- Tgfb1 (transforming growth factor, beta 1)
- Tnf (tumor necrosis factor)
